GO term: enteric smooth muscle cell differentiation
Species: Mus musculus
Database: Gene Ontology annotations
Description: The process in which a relatively unspecialized cell acquires specialized features of a smooth muscle cell of the intestine.
Identifier: GO:0035645
Synonyms: intestinal smooth muscle cell differentiation
Parent terms: is a smooth muscle cell differentiation; part of digestive tract development
Aspect: biological process
Evidence codes: IDA direct assay

Genes annotated directly (1):
- Ednrb (endothelin receptor type B): involved in, IDA PMID:10021336
